# TG(24:1(15Z)/20:1(11Z)/22:5(7Z,10Z,13Z,16Z,19Z))

Organism: Homo sapiens
Source: Harmonizome dataset HMDB Metabolites of Enzymes
Set type: metabolite
Association: protein-metabolite associations by manual literature curation
Measurement: association by literature curation

Genes (34):
LIPF, CD36, PNLIPRP1, LIPG, CES1, CPT1A, PNLIPRP2, MOGAT3, LPL, APOA1, CETP, PNPLA3, APOA5, LIPA, DGAT2, CPT1B, CEL, APOB, MGLL, APOC3, PNLIP, PNPLA4, APOE, APOA4, LIPE,
DGAT1, MOGAT1, SLC27A1, MTTP, P4HB, LIPC, MOGAT2, CPT2, PLB1

Link: http://www.hmdb.ca/metabolites/HMDB52106
